# GOCC_NUCLEAR_DNA_DIRECTED_RNA_POLYMERASE_COMPLEX

Organism: Homo sapiens
Source: MSigDB 2026.2.Hs, GO cellular component

nuclear DNA-directed RNA polymerase complex

Members (92):
ATXN7, ATXN7L3, CCNH, CDC73, CDK7, CTR9, ENY2, ERCC2, ERCC3, GTF2A1, GTF2A1L, GTF2A2, GTF2B, GTF2E1, GTF2E2, GTF2F1, GTF2F2, GTF2H1, GTF2H2, GTF2H2C, GTF2H2C_2, GTF2H3, GTF2H4, GTF2H5, KAT2A,
LEO1, MCM3, MMS19, MNAT1, MYZAP, PAF1, PEX2, POLA1, POLA2, POLR2A, POLR2B, POLR2C, POLR2D, POLR2E, POLR2F, POLR2G, POLR2H, POLR2I, POLR2J, POLR2J2, POLR2J3, POLR2K, POLR2L, POLR2M, PRIM1,
PRIM2, RTF1, SKIC8, SUPT3H, TADA3, TAF1, TAF10, TAF11, TAF11L10, TAF11L11, TAF11L12, TAF11L13, TAF11L14, TAF11L2, TAF11L3, TAF11L4, TAF11L6, TAF11L7, TAF11L8, TAF11L9, TAF12, TAF13, TAF1L, TAF2, TAF3,
TAF4, TAF4B, TAF5, TAF5L, TAF6, TAF6L, TAF7, TAF7L, TAF8, TAF9, TAF9B, TBP, TBPL1, TCEA1, TRRAP, TUFT1, USP22

Exact source: GO:0055029
